Disease: Coronal cleft vertebrae
Species: Homo sapiens
Database: DisGeNET, all sources
UMLS: C1834954
Class: Finding

Score 0.1 to 0.3 (11):
- COL2A1 (collagen type II alpha 1 chain)
- COL11A2 (collagen type XI alpha 2 chain)
- SLC26A2 (solute carrier family 26 member 2)
- FLNB (filamin B)
- HSPA9 (heat shock protein family A (Hsp70) member 9)
- HSPG2 (heparan sulfate proteoglycan 2)
- PEX7 (peroxisomal biogenesis factor 7)
- TRIP11 (thyroid hormone receptor interactor 11)
- LONP1 (lon peptidase 1, mitochondrial)
- CHST3 (carbohydrate sulfotransferase 3)
- SLC10A7 (solute carrier family 10 member 7)
